Organism: Caenorhabditis elegans
Source: WormEnrichr library Coexpression Predicted GO Molecular Function 2018
Set type: genes predicted for the term from their co-expression with genes already linked to it

Genes (152):
vglu-3, swt-1, ubc-8, prk-1, kmo-1, gcp-2.1, F07A11.5, oatr-1, best-7, fshr-1, best-18, Y4C6B.2, twk-1, pgp-11, glna-1, K12H4.7, W02B12.1, Y7A5A.1, afmd-1, fil-1, amt-1, ugt-41, tps-2, C27A7.5, cyp-33E1,
pbo-4, C04E12.4, cest-13, cyp-33C7, ipgm-1, asm-2, fat-5, acl-7, dcar-1, lipl-2, vha-6, twk-34, alh-4, tps-1, ges-1, Y32F6A.5, pgp-10, twk-25, exc-15, F35C8.5, alh-12, R02F2.8, srp-6, zmp-3, ugt-12,
snt-2, tbc-14, ugt-58, Y47G6A.5, Y105C5A.24, F13H8.11, gcst-1, upb-1, kin-16, R08F11.1, rhr-1, ugt-11, cyp-34A8, twk-5, Y40H7A.10, asm-3, R09F10.1, itr-1, ugt-4, cest-24, cyp-33E2, sulp-8, ace-2, cyp-34A5, kcc-2,
smf-3, F35F10.1, sulp-2, pyk-2, C10C5.4, gba-4, pgp-3, best-5, avr-15, alh-9, npr-28, best-21, sulp-7, ZC373.5, glc-1, ugt-2, cest-2.2, alh-5, C17B7.5, Y9C9A.16, fat-6, D2030.2, clp-1, haao-1, tbh-1,
txt-11, lipl-5, best-15, dach-1, R11F4.1, prdh-1, F11F1.1, K07E3.4, Y70G10A.3, pept-2, gem-1, sma-10, best-14, acox-1.4, cyp-33C3, sulp-5, alh-11, cyp-33C9, ztf-17, fat-4, alh-1, B0303.11, slcf-1, K02F3.2, hmit-1.3,
Y43C5A.3, kdin-1, pck-2, fat-2, gba-1, pmt-1, spl-3, klo-2, cyp-34A9, fard-1, gad-3, ceeh-1, glna-2, hgo-1, asp-5, bcmo-2, psd-1, endu-1, mop-25.1, F19C7.4, C10C5.3, zipt-2.1, ugt-54, ceeh-2, cest-26,
eppl-1, Y51B9A.9

Set: hydrolase activity, acting on carbon-nitrogen (but not peptide) bonds, in linear amides (GO:0016811)
